# sporotrichosis

Organism: Xenopus tropicalis
Source: Alliance of Genome Resources disease annotations
Evidence codes: IEA electronic annotation

A primary systemic mycosis that results in a systemic fungal infection, has material basis in Sporothrix schenckii in animals and humans and results in formation of red papule at the site of inoculation.

Associated genes (2):
- ada (adenosine deaminase): marker via orthology, IEA based on Ada (Rno)
- ada.2 (adenosine deaminase, gene 2): marker via orthology, IEA based on Ada (Rno)

Identifier: DOID:14484
Synonyms: sporotrichoses
Parent terms: is a primary systemic mycosis; is a dermatomycosis
